Organism: Homo sapiens
Source: DSigDB
Evidence: approved drug, ChEMBL activity

Targets (10):
- EHMT2 (euchromatic histone lysine methyltransferase 2): Potency 22387.2 nM
- THPO (thrombopoietin): Potency 31622.8 nM
- MAPT (microtubule associated protein tau): Potency 12589.3 nM
- CBX1 (chromobox 1): Potency 39810.7 nM
- KDM4A (lysine demethylase 4A): Potency 56234.1 nM
- GMNN (geminin DNA replication inhibitor): Potency 11220.2 nM; Potency 29855.4 nM
- KCNH2 (potassium voltage-gated channel subfamily H member 2): Potency 794.3 nM; Potency 5011.9 nM
- ATAD5 (ATPase family AAA domain containing 5): Potency 11577.4 nM; Potency 10000.0 nM
- MPHOSPH8 (M-phase phosphoprotein 8): Potency 19952.6 nM
- BAZ2B (bromodomain adjacent to zinc finger domain 2B): Potency 28183.8 nM

Compound: reserpine
